# inviable (part 2 of 4)

Organism: Saccharomyces cerevisiae S288C
Source: Saccharomyces Genome Database phenotype annotations
Aspect: observable

The inability to grow under standard growth conditions. For S. cerevisiae, this means that visible colonies are not formed from single cells on complete glucose medium (YPD) plates at 30 deg C under normal atmospheric conditions.

Genes whose perturbation gives this phenotype, continued:
- FCP1: null, systematic mutation set PMID:12140549; overexpression, systematic mutation set PMID:16455487
- FCY21 (purine-cytosine permease): overexpression, systematic mutation set PMID:16455487
- FHL1: null, systematic mutation set PMID:12140549
- FIN1: overexpression, classical genetics, overexpression is lethal in haploid cells PMID:11929974; overexpression, classical genetics PMID:17173039
- FIP1: null, systematic mutation set PMID:12140549
- FMN1: null, systematic mutation set PMID:12140549
- FMP27: null, systematic mutation set PMID:20413493
- FOL1: null, systematic mutation set PMID:12140549
- FOL2: null, classical genetics, rescued by folinic acid supplementation PMID:8573145; null, systematic mutation set PMID:12140549
- FOL3: null, systematic mutation set PMID:12140549
- FRQ1: null, classical genetics, inviable spores germinate but cease growth after three to four divisions PMID:10559922; null, systematic mutation set PMID:12140549
- FRS1: null, systematic mutation set PMID:12140549; overexpression, systematic mutation set PMID:16455487
- FRS2: null, systematic mutation set PMID:12140549
- FSF1 (Fsf1p): overexpression, systematic mutation set PMID:16455487
- FUN12: null, classical genetics PMID:8076820; null, classical genetics PMID:1825988
- FUR1: null, systematic mutation set PMID:12140549
- GAA1 (GPI-anchor transamidase subunit GAA1): null, classical genetics PMID:7730400; null, systematic mutation set PMID:12140549
- GAB1: null, systematic mutation set PMID:12140549; null, classical genetics PMID:15075373
- GAT3: overexpression, systematic mutation set PMID:16455487
- GCD1: null, systematic mutation set PMID:12140549
- GCD10: null, systematic mutation set PMID:12140549
- GCD11: null, classical genetics PMID:8947054; null, systematic mutation set PMID:12140549
- GCD14: null, systematic mutation set PMID:12140549; null, classical genetics PMID:9873020
- GCD2: null, classical genetics PMID:2668116; null, systematic mutation set PMID:12140549
- GCD6: null, systematic mutation set PMID:12140549; reduction of function, classical genetics PMID:14681227
- GCD7: null, classical genetics PMID:8441423; null, systematic mutation set PMID:12140549
- GCN5: overexpression, classical genetics, overexpression is toxic to wt cells PMID:35735140
- GCR1: null, systematic mutation set PMID:12140549
- GDI1 (Gdi1p): null, systematic mutation set PMID:12140549
- GFA1: null, systematic mutation set PMID:12140549
- GIP3: overexpression, systematic mutation set PMID:16455487
- GLC7: null, classical genetics PMID:1660885; overexpression, large-scale survey, leaky with slight growth after 5 days PMID:1468625; null, classical genetics PMID:8150278; 2 more
- GLE1: null, systematic mutation set PMID:12140549
- GLN1: null, systematic mutation set PMID:12140549
- GLN4: null, systematic mutation set PMID:12140549; overexpression, systematic mutation set PMID:16455487
- GNA1: null, systematic mutation set PMID:12140549
- GON7: null, systematic mutation set PMID:20413493
- GPA1: null, classical genetics, haploid cells PMID:3113739
- GPI1: null, systematic mutation set PMID:12140549
- GPI10: null, classical genetics PMID:9576863; null, systematic mutation set PMID:12140549
- GPI11: null, classical genetics PMID:10793139; null, systematic mutation set PMID:12140549
- GPI12: null, classical genetics PMID:10085243; null, systematic mutation set PMID:12140549
- GPI13: null, classical genetics PMID:10487931; null, systematic mutation set PMID:12140549
- GPI14: null, systematic mutation set PMID:12140549
- GPI15: null, classical genetics PMID:11746600; null, systematic mutation set PMID:12140549
- GPI16 (GPI-anchor transamidase subunit GPI16): null, systematic mutation set PMID:12140549
- GPI17: null, systematic mutation set PMID:12140549
- GPI18: null, systematic mutation set PMID:12140549; null, classical genetics PMID:15623507
- GPI19: null, systematic mutation set PMID:12140549; null, classical genetics PMID:16278447
- GPI2: null, classical genetics PMID:7502585; null, systematic mutation set PMID:12140549
- GPI8: null, classical genetics PMID:10727241; null, systematic mutation set PMID:12140549
- GPM1: null, systematic mutation set PMID:12140549
- GPN2: null, systematic mutation set PMID:12140549; null, classical genetics, similar results with E112A PMID:23324351
- GPN3: null, systematic mutation set PMID:12140549; overexpression, systematic mutation set PMID:16455487; null, classical genetics, similar results with E110A PMID:23324351
- GRC3: null, classical genetics, spores arrest after two or three cell divisions PMID:10649456; null, systematic mutation set PMID:12140549
- GRS1: null, systematic mutation set PMID:12140549; null, classical genetics PMID:25168514; reduction of function, classical genetics PMID:25168514
- GSP1: null, classical genetics PMID:8455603; null, systematic mutation set PMID:12140549
- GUK1: null, systematic mutation set PMID:12140549
- GUS1 (glutamate--tRNA ligase GUS1): null, systematic mutation set PMID:12140549
- GWT1: null, systematic mutation set PMID:12140549
- HAS1: null, systematic mutation set PMID:12140549; dominant negative, classical genetics, wild type gene also present; mutant gene expressed from a galactose-inducible promoter PMID:16449635
- HCA4: null, systematic mutation set PMID:12140549
- HEM1: null, systematic mutation set PMID:12140549
- HEM12: null, systematic mutation set PMID:12140549
- HEM13: null, systematic mutation set PMID:12140549
- HEM15: null, systematic mutation set PMID:12140549
- HEM2: null, systematic mutation set PMID:12140549
- HEM3: null, systematic mutation set PMID:12140549
- HEM4: null, systematic mutation set PMID:12140549
- HHF1: overexpression, systematic mutation set PMID:16455487
- HHT2: null, classical genetics, experiments were done in an hht1 hhf1 null mutant background to reveal hht2 mutant phenotypes PMID:25711831
- HIP1: null, systematic mutation set PMID:12140549
- HKR1: null, classical genetics PMID:8113191
- HMLALPHA2 (homeodomain mating type protein alpha2): overexpression, systematic mutation set PMID:16455487
- HMRA2: overexpression, systematic mutation set PMID:16455487
- HOF1: overexpression, classical genetics, cells present with chain-like morphology and long hyperpolarized buds PMID:9864366; overexpression, systematic mutation set PMID:16455487
- HOS3: misexpression, classical genetics, overexpression of constitutively mistargeted Hos3p is toxic PMID:35735140
- HRP1: null, systematic mutation set PMID:12140549; overexpression, systematic mutation set PMID:16455487; reduction of function, classical genetics PMID:18343812; 1 more
- HRR25: null, systematic mutation set PMID:12140549; reduction of function, classical genetics PMID:40930532
- HRT1: null, classical genetics PMID:10385629; null, systematic mutation set PMID:12140549
- HRT3: overexpression, systematic mutation set PMID:16455487
- HSF1: null, systematic mutation set PMID:12140549; overexpression, systematic mutation set PMID:16455487
- HSH155: null, systematic mutation set PMID:12140549
- HSH49: null, classical genetics PMID:9559547; null, systematic mutation set PMID:12140549
- HSK3: null, classical genetics PMID:15632076; null, systematic mutation set PMID:16510898
- HSL1: overexpression, systematic mutation set PMID:16455487
- HSP10: null, systematic mutation set PMID:12140549
- HSP60: null, classical genetics PMID:2563898; conditional, classical genetics, elevated temperature (37°C) PMID:9774331; null, systematic mutation set PMID:12140549
- HSP82: null, classical genetics, viability restored by K594E, K594I, K594R, or K594A mutation PMID:32139682
- HTA2: overexpression, systematic mutation set PMID:16455487
- HTB1: null, systematic mutation set PMID:12140549; overexpression, systematic mutation set PMID:16455487
- HTS1: null, systematic mutation set PMID:12140549; null, classical genetics, complete PMID:29235198
- HYM1: null, systematic mutation set PMID:12140549
- HYP2: null, classical genetics, null mutant is viable under anaerobic conditions, where ANB1 is expressed PMID:8246884; null, systematic mutation set PMID:12140549
- IDI1: null, classical genetics PMID:1441751; null, systematic mutation set PMID:12140549
- IES6: null, systematic mutation set PMID:20413493
- IFH1: null, classical genetics PMID:7785326; null, systematic mutation set PMID:12140549
- ILS1: null, systematic mutation set PMID:12140549
- ILV3: null, systematic mutation set PMID:12140549
- ILV5: null, systematic mutation set PMID:12140549
- IMP3: null, systematic mutation set PMID:12140549
- IMP4: null, classical genetics PMID:10649453; null, systematic mutation set PMID:12140549
- INN1: null, systematic mutation set PMID:12140549
- INO2: overexpression, systematic mutation set PMID:16455487
- INO80: null, systematic mutation set PMID:12140549
- IPA1: null, systematic mutation set PMID:12140549; null, classical genetics PMID:29519818
- IPI1: null, systematic mutation set PMID:12140549
- IPI3: null, systematic mutation set PMID:12140549
- IPL1: null, systematic mutation set PMID:12140549; overexpression, systematic mutation set PMID:16455487; conditional, homozygous diploid, elevated temperature (33°C), ploidy-specific lethality; tetraploid derivative of the ts allele is temperature sensitive at 33°C a PMID:17024086; 1 more
- IPP1: null, classical genetics PMID:1648084; null, systematic mutation set PMID:12140549
- IQG1 (Iqg1p): null, classical genetics, uniform terminal morphology with cells forming a chain of large cells, sometimes with branches PMID:9442111; null, classical genetics, cells become large and misshapen, do not undergo separation and eventually lyse PMID:9382845; null, systematic mutation set PMID:12140549
- IRA1: null, systematic mutation set PMID:12140549
- IRR1: null, systematic mutation set PMID:12140549; null, classical genetics, unable to support viability PMID:33404730
- ISD11 (Isd11p): null, systematic mutation set PMID:12140549; null, classical genetics PMID:16341089
- ISR1: overexpression, classical genetics, lethality from Gal-2μ driven overexpression (OE) can be rescued by addition of 5 mM glucosamine but  PMID:32579556
- ITT1: overexpression, systematic mutation set PMID:16455487
- JAC1: null, systematic mutation set PMID:12140549; reduction of function, classical genetics PMID:22306468
- JIP5: null, systematic mutation set PMID:12140549
- KAE1: null, systematic mutation set PMID:12140549; null, classical genetics PMID:16874308
- KAP120: dominant negative, classical genetics PMID:16581791
- KAP95: null, systematic mutation set PMID:12140549
- KAR1: null, classical genetics PMID:3030557; overexpression, classical genetics, <0.1% of cells remain viable within a single doubling time PMID:3030557; null, systematic mutation set PMID:12140549
- KAR2: null, classical genetics PMID:2105497; null, systematic mutation set PMID:12140549
- KAR3: null, homozygous diploid, ploidy-specific lethality; tetraploid derivative of the homozygous deletion strain is lethal PMID:17024086
- KEG1: null, systematic mutation set PMID:12140549
- KEI1: null, systematic mutation set PMID:12140549; null, classical genetics PMID:19726565
- KIN28: null, classical genetics PMID:3536482; null, systematic mutation set PMID:12140549
- KIN4 (putative serine/threonine protein kinase KIN4): overexpression, systematic mutation set PMID:16455487
- KOG1: null, systematic mutation set PMID:12140549; null, classical genetics PMID:12408816
- KRE28: null, classical genetics PMID:19893618
- KRE29: null, systematic mutation set PMID:12140549
- KRE33: null, systematic mutation set PMID:12140549
- KRE5: null, systematic mutation set PMID:12140549
- KRE9: null, systematic mutation set PMID:12140549
- KRI1: null, classical genetics PMID:9544246; null, classical genetics PMID:11027267; null, systematic mutation set PMID:12140549
- KRR1: null, systematic mutation set PMID:12140549
- KRS1: null, systematic mutation set PMID:12140549
- KSH1: null, systematic mutation set PMID:16510898; null, classical genetics PMID:19942856
- KSP1: overexpression, systematic mutation set PMID:16455487
- LAS1: null, classical genetics PMID:8582632; null, systematic mutation set PMID:12140549
- LAS17: null, systematic mutation set PMID:12140549
- LCB1: null, classical genetics PMID:8058731; null, systematic mutation set PMID:12140549
- LCB2: null, classical genetics PMID:8058731; null, systematic mutation set PMID:12140549
- LCD1: null, homozygous diploid, systematic mutation set PMID:11470404; null, systematic mutation set PMID:12140549; null, classical genetics PMID:11707419
- LCP5: null, systematic mutation set PMID:12140549
- LEA1: null, systematic mutation set PMID:20413493
- LIP1: null, systematic mutation set PMID:12140549
- LOS1: overexpression, systematic mutation set PMID:16455487
- LSC2: overexpression, systematic mutation set PMID:16455487
- LSG1: null, systematic mutation set PMID:12140549
- LSM2 (Sm-like protein LSM2): null, classical genetics PMID:10428970; null, systematic mutation set PMID:12140549
- LSM3 (U4/U6-U5 snRNP complex subunit LSM3): null, classical genetics PMID:10428970; null, systematic mutation set PMID:12140549
- LSM4: null, classical genetics PMID:7744012; null, systematic mutation set PMID:12140549
- LSM5: null, classical genetics PMID:10428970; null, systematic mutation set PMID:12140549
- LSM6: null, systematic mutation set PMID:20413493
- LSM7: null, systematic mutation set PMID:20413493
- LSM8: null, classical genetics PMID:10428970; null, systematic mutation set PMID:12140549
- LST8: null, systematic mutation set PMID:12140549; null, classical genetics PMID:12489128
- LTO1: null, classical genetics PMID:9234673; null, systematic mutation set PMID:12140549; null, classical genetics, null mutant is inviable under aerobic conditions, but viable under anaerobic conditions PMID:23318452
- LUC7: null, systematic mutation set PMID:12140549
- MAK11 (Mak11p): null, systematic mutation set PMID:12140549
- MAK16: null, systematic mutation set PMID:12140549
- MAK21: null, systematic mutation set PMID:12140549
- MAK5: null, classical genetics PMID:10407278; null, systematic mutation set PMID:12140549
- MAM1: overexpression, systematic mutation set PMID:16455487
- MAS1 (mitochondrial processing peptidase): null, systematic mutation set PMID:12140549; reduction of function, classical genetics PMID:29576218
- MAS2: null, systematic mutation set PMID:12140549
- MATALPHA2: overexpression, systematic mutation set PMID:16455487
- MCD1: null, classical genetics PMID:9491073; null, systematic mutation set PMID:12140549; overexpression, systematic mutation set PMID:16455487; 2 more
- MCD4: null, classical genetics PMID:10773443; null, systematic mutation set PMID:12140549
- MCM1: null, classical genetics PMID:3066908; null, systematic mutation set PMID:12140549
- MCM10: null, classical genetics PMID:1514326; null, systematic mutation set PMID:12140549; reduction of function, classical genetics PMID:16782870
- MCM2: null, systematic mutation set PMID:12140549; null, classical genetics PMID:19692334
- MCM22: null, systematic mutation set PMID:20413493
- MCM3: null, systematic mutation set PMID:12140549; null, classical genetics PMID:42151158
- MCM4: null, systematic mutation set PMID:12140549; null, classical genetics PMID:42151158
- MCM5: null, systematic mutation set PMID:12140549; null, classical genetics PMID:42151158
- MCM6: null, systematic mutation set PMID:12140549
- MCM7 (DNA replication licensing factor MCM7): null, systematic mutation set PMID:12140549
- MDM1: null, classical genetics PMID:1378448
- MEC1: null, classical genetics PMID:8065923; null, systematic mutation set PMID:12140549
- MED11: null, systematic mutation set PMID:12140549
- MED4: null, systematic mutation set PMID:12140549
- MED6: null, systematic mutation set PMID:12140549; reduction of function, classical genetics PMID:23123849
- MED7: null, systematic mutation set PMID:12140549
- MED8: null, classical genetics PMID:10407271; null, systematic mutation set PMID:12140549
- MES1: null, systematic mutation set PMID:12140549
- MET30: null, classical genetics PMID:9716410; null, systematic mutation set PMID:12140549
- MET4: null, systematic mutation set PMID:12140549
- MEX67: null, systematic mutation set PMID:12140549
- MGE1: overexpression, classical genetics PMID:8022808; null, classical genetics PMID:8168496; null, systematic mutation set PMID:12140549
- MIA40: null, systematic mutation set PMID:12140549; null, classical genetics, majority (84%) of cells in the inviable microcolonies are unbudded PMID:11274415
- MIF2: null, classical genetics, micromanipulated cells go through 1-2 divisions and arrest with one to two buds PMID:3510080; null, systematic mutation set PMID:12140549; unspecified, classical genetics PMID:14581449; 2 more
- MIM1: null, systematic mutation set PMID:12140549
- MIM2: null, systematic mutation set PMID:16510898
- MLC1: null, classical genetics PMID:9700160
- MMF1: null, systematic mutation set PMID:12140549; null, classical genetics, YPD with 2% glucose, environment-dependent essentiality; required on rich but not defined medium with 2% glucose; may rel PMID:29632376
- MMS21: null, systematic mutation set PMID:12140549
- MNP1: null, systematic mutation set PMID:12140549; null, classical genetics, majority (93%) of cells in the inviable microcolonies are unbudded PMID:11274415
- MOB1: null, classical genetics PMID:9436989; null, systematic mutation set PMID:12140549; null, classical genetics PMID:16934835
- MOB2: null, systematic mutation set PMID:12140549
- MOT1: null, classical genetics PMID:1312673; null, systematic mutation set PMID:12140549
- MOT2: null, classical genetics, nitrogen starvation medium, unable to survival prolonged (7 days) nitrogen starvation PMID:40756277
- MOT3: overexpression, systematic mutation set PMID:16455487
- MPE1: null, classical genetics PMID:11713271; null, systematic mutation set PMID:12140549
- MPP10: null, classical genetics PMID:9315638; null, systematic mutation set PMID:12140549
- MPS1: null, classical genetics PMID:7737118; null, systematic mutation set PMID:12140549
- MPS2: null, systematic mutation set PMID:12140549; overexpression, systematic mutation set PMID:16455487
- MPS3: null, homozygous diploid, systematic mutation set PMID:11470404; null, systematic mutation set PMID:12140549; reduction of function, classical genetics PMID:23275891
- MRD1: null, classical genetics PMID:11884397; null, systematic mutation set PMID:12140549
- MRE11: null, homozygous diploid, systematic mutation set, elevated temperature (37°C), ploidy-specific thermosensitive; tetraploid derivative of the homozygous gene deletion collection st PMID:17024086
- MRPS18: null, systematic mutation set PMID:12140549
- MRS6: null, classical genetics PMID:7750142; null, classical genetics PMID:7882424; null, classical genetics PMID:8132658; 1 more
- MRX12: overexpression, systematic mutation set PMID:16455487
- MSC1: overexpression, systematic mutation set PMID:16455487
- MSL5: null, classical genetics PMID:9150140; null, systematic mutation set PMID:12140549
- MSS11: overexpression, systematic mutation set PMID:16455487
- MSS4: null, classical genetics PMID:8152413; null, systematic mutation set PMID:12140549; repressible, classical genetics PMID:30969890
- MTC1: overexpression, systematic mutation set PMID:16455487
- MTO1 (tRNA modification protein MTO1): null, systematic mutation set PMID:20413493
- MTR10: null, systematic mutation set PMID:12140549
- MTR2: null, systematic mutation set PMID:12140549
- MTR3: null, classical genetics PMID:8534909; null, systematic mutation set PMID:12140549
- MTR4: null, systematic mutation set PMID:12140549; dominant negative, classical genetics, expression of wild type protein repressed PMID:16449635
- MTW1: null, systematic mutation set PMID:12140549
- MVD1: null, systematic mutation set PMID:12140549
- MYO1 (myosin 1): null, systematic mutation set PMID:12140549; null, classical genetics, microcolony terminal phenotype; interconnected chains of cells PMID:12589071
- MYO2: null, classical genetics PMID:2016335; null, systematic mutation set PMID:12140549; reduction of function, classical genetics PMID:16437158; 1 more
- NAB2: null, classical genetics PMID:8474438; null, systematic mutation set PMID:12140549
- NAB3 (Nab3p): null, classical genetics PMID:7962083; null, systematic mutation set PMID:12140549
- NAF1: null, classical genetics PMID:10953080; null, systematic mutation set PMID:12140549
- NAM8: overexpression, systematic mutation set PMID:16455487
- NAM9: null, systematic mutation set PMID:12140549
- NAN1 (Nan1p): null, systematic mutation set PMID:12140549
- NAR1: null, systematic mutation set PMID:12140549; null, classical genetics PMID:24486555
- NAT2: null, systematic mutation set PMID:12140549
- NBL1: null, classical genetics PMID:19158380
- NBP1: null, classical genetics PMID:10767562; null, systematic mutation set PMID:12140549; null, classical genetics PMID:16436507; 1 more
- NBP35: null, classical genetics PMID:8921898; null, systematic mutation set PMID:12140549
- NCB2: null, classical genetics PMID:9023340; null, systematic mutation set PMID:12140549
- NCP1: null, systematic mutation set PMID:12140549
- NDC1: null, systematic mutation set PMID:12140549; reduction of function, classical genetics PMID:24515347
- NDC80: null, systematic mutation set PMID:12140549; reduction of function, classical genetics PMID:23277429
- NDD1 (Ndd1p): null, classical genetics, germinate and arrest with large, elongated buds, undivided nuclei and short mitotic spindles PMID:10207056; null, systematic mutation set PMID:12140549
- NEO1 (aminophospholipid-translocating P4-type ATPase NEO1): null, systematic mutation set PMID:12140549; repressible, classical genetics, inviable on plates but continues to grow in liquid media PMID:30981741; null, classical genetics PMID:31786280; 1 more
- NET1: null, systematic mutation set PMID:12140549
- NFS1: null, systematic mutation set PMID:12140549
- NHP2: null, classical genetics PMID:2063628; null, systematic mutation set PMID:12140549
- NHP6B (high-mobility group nucleosome-binding protein): overexpression, large-scale survey, leaky with slight growth after 5 days PMID:1468625
- NIC96: null, classical genetics, spores germinated but stopped growth at the 2-4 cell stage PMID:7688296; null, systematic mutation set PMID:12140549
- NIP1: null, systematic mutation set PMID:12140549
- NIP7: null, systematic mutation set PMID:12140549
- NMD3: null, classical genetics PMID:10022925; null, systematic mutation set PMID:12140549
- NME1: reduction of function, classical genetics PMID:15254272
- NMT1: null, classical genetics PMID:2644694; null, systematic mutation set PMID:12140549
- NNF1: null, systematic mutation set PMID:12140549
- NOB1: null, systematic mutation set PMID:12140549
- NOC2: null, systematic mutation set PMID:12140549
- NOC3 (Noc3p): null, systematic mutation set PMID:12140549
- NOC4: null, systematic mutation set PMID:12140549
- NOG1 (putative GTPase NOG1): null, systematic mutation set PMID:12140549; null, classical genetics PMID:17443350; dominant negative, classical genetics PMID:31909713; 2 more
- NOG2: null, systematic mutation set PMID:12140549; null, classical genetics PMID:16803892
- NOP1: null, classical genetics PMID:2686980; null, systematic mutation set PMID:12140549
- NOP10: null, systematic mutation set PMID:16510898
- NOP14: null, classical genetics, spores germinated but underwent only a few divisions before ceasing growth PMID:10487930; null, systematic mutation set PMID:12140549
- NOP15: null, classical genetics PMID:10953080; null, systematic mutation set PMID:12140549
- NOP19: null, systematic mutation set PMID:12140549
- NOP2: null, systematic mutation set PMID:12140549
- NOP4: null, systematic mutation set PMID:12140549
- NOP53 (Nop53p): null, systematic mutation set PMID:12140549; null, classical genetics
- NOP56: null, classical genetics PMID:9372940; null, systematic mutation set PMID:12140549; repressible, classical genetics, glucose medium (repressing conditions) PMID:15022016
- NOP58: null, classical genetics PMID:9372940; null, systematic mutation set PMID:12140549
- NOP7: null, systematic mutation set PMID:12140549
- NOP8: null, classical genetics PMID:9891085; null, systematic mutation set PMID:12140549
- NOP9: null, classical genetics PMID:10407272; null, systematic mutation set PMID:12140549
- NPA3: null, systematic mutation set PMID:12140549; null, classical genetics PMID:23324351; overexpression, classical genetics PMID:23324351; 3 more
- NPL3: null, systematic mutation set PMID:20413493
- NPL4: null, classical genetics PMID:8930904
- NPL6: null, classical genetics, elevated temperature (37°C) PMID:16204215
- NRD1: null, classical genetics PMID:8943355; null, systematic mutation set PMID:12140549
- NSA1: null, systematic mutation set PMID:12140549
- NSA2: null, systematic mutation set PMID:12140549
- NSE1 (Smc5-Smc6 complex subunit NSE1): null, systematic mutation set PMID:12140549
- NSE3: null, systematic mutation set PMID:12140549
- NSE4: null, systematic mutation set PMID:12140549
- NSE5: null, systematic mutation set PMID:12140549; null, classical genetics PMID:15738391
- NSL1: null, systematic mutation set PMID:12140549
- NSP1: null, classical genetics PMID:3072197; null, systematic mutation set PMID:12140549
- NSR1 (Nsr1p): overexpression, large-scale survey, leaky with slight growth after 5 days PMID:1468625
- NTF2: null, systematic mutation set PMID:12140549
- NTR2: null, classical genetics PMID:10375630; null, systematic mutation set PMID:12140549; null, classical genetics PMID:16357217
- NUD1 (Nud1p): null, systematic mutation set PMID:12140549; overexpression, classical genetics PMID:11101520
- NUF2 (kinetochore-associated Ndc80 complex subunit NUF2): null, systematic mutation set PMID:12140549; conditional, homozygous diploid, elevated temperature (30°C), ploidy-specific lethality; tetraploid derivative of the ts allele is temperature sensitive at 30°C a PMID:17024086
- NUG1: null, systematic mutation set PMID:12140549; null, classical genetics PMID:16803892
- NUP1: null, classical genetics PMID:2190694; null, systematic mutation set PMID:12140549
- NUP116: null, systematic mutation set PMID:12140549
- NUP145: null, systematic mutation set PMID:12140549
- NUP159 (FG-nucleoporin NUP159): null, classical genetics PMID:7744966; null, classical genetics PMID:7642562; null, systematic mutation set PMID:12140549
- NUP192: null, systematic mutation set PMID:12140549
- NUP49: null, classical genetics PMID:1385442; null, systematic mutation set PMID:12140549
- NUP57: null, classical genetics PMID:7828598; null, systematic mutation set PMID:12140549
- NUP82: null, classical genetics PMID:7559751; null, systematic mutation set PMID:12140549
- NUP85: null, systematic mutation set PMID:12140549
- NUR1 (Nur1p): null, systematic mutation set PMID:20413493
- NUS1: null, homozygous diploid, systematic mutation set PMID:11470404; null, systematic mutation set PMID:12140549
- NUT2: null, classical genetics PMID:9671481; null, systematic mutation set PMID:12140549
- OKP1: null, homozygous diploid, systematic mutation set PMID:11470404; null, systematic mutation set PMID:12140549
- OLE1: null, systematic mutation set PMID:12140549
- ORC1: null, systematic mutation set PMID:12140549; reduction of function, classical genetics PMID:18393942; null, classical genetics PMID:33397927; 1 more
- ORC2: null, classical genetics PMID:8266071; null, systematic mutation set PMID:12140549; unspecified, classical genetics PMID:19068484
- ORC3: null, classical genetics PMID:8657159; null, systematic mutation set PMID:12140549
- ORC4: null, systematic mutation set PMID:12140549
- ORC5: null, classical genetics PMID:7579692; null, systematic mutation set PMID:12140549
- ORC6: null, classical genetics, spores germinate and arrest as large budded cells PMID:8266075; null, systematic mutation set PMID:12140549
- OST1: null, classical genetics, spores germinate and form microcolonies of 4-8 cells PMID:7860628; null, systematic mutation set PMID:12140549
- OST2 (dolichyl-diphosphooligosaccharide-protein glycotransferase): null, systematic mutation set PMID:12140549
- OST4: null, systematic mutation set PMID:20413493
- OTO1: overexpression, classical genetics PMID:25781884
- PAB1: null, classical genetics PMID:3313012; null, systematic mutation set PMID:12140549
- PAH1 (phosphatidate phosphatase PAH1): overexpression, classical genetics, overexpression of the catalytic core is lethal, abolishing cell growth upon induction PMID:38097185; overexpression, classical genetics, overexpression of the catalytic core is lethal, abolishing cell growth upon induction; lethality is  PMID:39577771
- PAM16: null, homozygous diploid, systematic mutation set PMID:11470404; null, systematic mutation set PMID:12140549; null, classical genetics PMID:15218029
- PAM18: null, systematic mutation set PMID:12140549; null, classical genetics PMID:14517234; reduction of function, classical genetics PMID:14517234; 3 more
- PAN1: null, systematic mutation set PMID:12140549
- PAP1: null, systematic mutation set PMID:12140549; overexpression, systematic mutation set PMID:16455487
- PAU12: overexpression, systematic mutation set PMID:16455487
- PBN1: null, systematic mutation set PMID:12140549
- PBR1: null, systematic mutation set PMID:12140549
- PCF11 (Pcf11p): null, classical genetics PMID:9032237; null, systematic mutation set PMID:12140549
- PCM1: null, systematic mutation set PMID:12140549
- PDC2 (Pdc2p): null, systematic mutation set PMID:12140549; null, classical genetics, 2% glucose PMID:16850348
- PDI1: null, systematic mutation set PMID:12140549
- PDS1: null, systematic mutation set PMID:12140549; overexpression, systematic mutation set PMID:16455487
- PDS5: null, systematic mutation set PMID:12140549
- PEP12: null, systematic mutation set PMID:20413493
- PEP7: null, systematic mutation set PMID:20413493
- PET9: null, systematic mutation set PMID:12140549
- PEX32: null, homozygous diploid, systematic mutation set PMID:11470404
- PEX39: null, systematic mutation set PMID:12140549
- PFS2: null, classical genetics PMID:9544246; null, systematic mutation set PMID:12140549
- PFY1: null, classical genetics PMID:3072473; null, systematic mutation set PMID:12140549; null, systematic mutation set PMID:20413493
- PGA1: null, classical genetics, null also inviable in CEN.PK2 and FY1679 backgrounds PMID:10028186; null, systematic mutation set PMID:12140549
- PGA2: null, systematic mutation set PMID:12140549
- PGA3: null, systematic mutation set PMID:12140549
- PGI1 (glucose-6-phosphate isomerase): null, systematic mutation set PMID:12140549

Identifier: APO:0000112
Parent terms: is a essentiality
Child terms with annotated genes: inviable (glucitol) (1); inviable (sirolimus) (1); inviable (galactose) (1)
